HCA-1
Homo sapiens, Enrichr library DepMap CRISPR GeneDependency CellLines 2023

Set type: genes whose CRISPR knockout reduces the fitness of a cancer cell line
Resource: https://depmap.org/

Genes (205):
LRRC37B ASCC3 KPNA2 SMS CSDE1 UBA6 ATP5MC2 CXCL2 NDUFS1 PDCL3 CRTC2 MIMS1 FAM25A NASP LIAS MED10 REV3L RPL41 PRUNE1 METTL17 ISYNA1 EGFR LENG1 DCTN1 ZNF273
MRPL24 PRCC ARMC5 FADD ZNF468 COA5 KLF5 PALB2 LCE3C KRTAP19-3 SPATA31A3 DPM2 GCN1 H2BC17 LIG1 SHLD2 CDC42SE1 MIX23 CCDC12 BARD1 CNN2 BTAF1 REV1 MT2A TCF7L2
DIDO1 H2AC7 CEP55 H2AC8 DPM3 ATP23 NUDT10 TUFM GOLGA6L6 ESCO2 GOLGA6D OR4K1 BRMS1 NPEPPS LARP4 LLPH AGAP9 SFTA2 UQCRQ GSDMA CRYGD LYSMD1 GJA3 VPS52 OR10A4
COXFA4 NFYA CACNB3 MYO1H TEFM C18ORF21 XAGE3 JAZF1 NDUFB4 ZBTB12 ZNF658 TROAP NDUFA6 OR6C6 NDUFA13 CDK6 MRPS27 CIAO2A GOLGA8R TSC1 RBM5 NUP35 USE1 CCNB1IP1 BET1
RND1 VTI1B ABHD17A KRTAP10-9 XAGE2 NDUFA2 VPS53 SLX4 NDUFA9 LGALS9 CNIH4 EIF2AK4 SSBP3 HK1 IGLON5 NSMCE2 RGPD4 MRPL9 EIF5B UQCRB MTRF1L DDN OR8A1 RBM12 GCSH
ATP5PF NDUFV1 PC ZFX BRCA2 MED7 OR4C46 LCE1B C1D TSPYL5 HNRNPA1L2 STX4 BRCA1 DDA1 SVBP PAQR6 SLC1A5 SPATA31A7 DPY19L2 PEAR1 LCE3A GOT2 THRAP3 AMY2A PDZK1IP1
RANBP1 FOXO3 GOSR1 HMGN1 GABPB2 KCNJ9 CTNNB1 DUXA ZNF479 ZNF91 TMEM242 POM121 SPAG5 COX6B1 NUP58 RPRD2 GLUL CDC25B TSC2 POLR2M ZC3H13 KRABD5 USP17L13 HAP1 KRTAP5-3
IST1 HNRNPA1 STXBP3 RNF168 RAB6A HAPLN2 GOLGA8N PRDM10 RNF40 WAC LGALS9B ATXN10 AQP7 CWC25 UTP14A SCNM1 SAP130 LRRC37A2 SMARCA2 PTBP1 CD276 DERL2 SSX3 ASNS PTDSS1
CAMLG OR4N2 SNRNP48 NACA2 TMSB10
